Malate-aspartate shuttle (MALSH)
Drosophila melanogaster, FlyBase metabolic pathways

Identifier: FBgg0002059
Parent terms: subgroup of Energy metabolism (ENERM)

Members (6):
- aralar1 (aralar1)
- CG1907 (uncharacterized protein)
- Got1 (Glutamate oxaloacetate transaminase 1)
- Got2 (Glutamate oxaloacetate transaminase 2)
- Mdh1 (Malate dehydrogenase 1)
- Mdh2 (Malate dehydrogenase 2)
